# photoresponse recovery

Organism: Rattus norvegicus
Source: Gene Ontology annotations
Aspect: biological process
Evidence codes: IEA electronic annotation; ISO sequence orthology; ISS sequence or structural similarity

The processes required for a photoreceptor to recover, following light activation, so that it can respond to a subsequent light stimulus. Photoreceptor recovery requires the shutoff of active participants in the phototransduction cascade, including the visual pigment and downstream signal transducers.

Genes annotated directly (6):
- Slc24a2 (solute carrier family 24 member 2): involved in, ISO
- Slc24a4 (solute carrier family 24 member 4): involved in, IEA; ISO
- Rgs9 (regulator of G-protein signaling 9): involved in, ISS; IEA; ISO
- Guca1a (guanylate cyclase activator 1A): involved in, IEA; ISO
- Rgs9bp (regulator of G protein signaling 9 binding protein): involved in, IEA; ISO
- Grk1 (G protein-coupled receptor kinase 1): involved in, ISO

Identifier: GO:0036368
Parent terms: is a response to light stimulus
